microRNA set: GO2000311 regulation of alpha amino 3 hydroxy 5 methyl 4 isoxazole propionate selective glutamate receptor activity
Species: Homo sapiens
Database: miEAA, miRWalk GO mature

microRNAs (20):
- hsa-let-7b-5p
- hsa-let-7c-5p
- hsa-let-7d-5p
- hsa-let-7e-5p
- hsa-miR-1301-3p
- hsa-miR-16-5p
- hsa-miR-186-5p
- hsa-miR-18a-3p
- hsa-miR-196a-5p
- hsa-miR-222-3p
- hsa-miR-26b-5p
- hsa-miR-296-3p
- hsa-miR-335-5p
- hsa-miR-378a-3p
- hsa-miR-652-3p
- hsa-miR-7-5p
- hsa-miR-744-5p
- hsa-miR-760
- hsa-miR-92a-3p
- hsa-miR-92b-5p
